# autosomal dominant intellectual developmental disorder 65

Organism: Drosophila melanogaster
Source: Alliance of Genome Resources disease annotations
Evidence codes: IEA electronic annotation

An autosomal dominant intellectual developmental disorder characterized by delayed motor and speech acquisition, variably impaired intellectual development, and behavioral abnormalities that has material basis in heterozygous mutation in the KDM4B gene on chromosome 19p13.

Associated genes (2):
- Kdm4B (Lysine demethylase 4B): implicated via orthology, IEA based on KDM4B (Hsa)
- Kdm4A (Lysine demethylase 4A): implicated via orthology, IEA based on KDM4B (Hsa)

Identifier: DOID:0061038
Synonyms: autosomal dominant mental retardation 65; MRD65
Parent terms: is a autosomal dominant intellectual developmental disorder
